Organism: Homo sapiens
Source: Enrichr library TargetScan microRNA 2017
Set type: predicted targets of a microRNA
Resource: http://www.targetscan.org/

Genes (463):
ABCA13, ABCA2, ABI2, ABL1, ACVR1B, ADAMTS2, ADAT1, ADCY9, ADGRA1, AFF2, AMFR, AMOTL1, ANGPT2, ANKRD11, ANKRD52, ANKS1A, ANO4, AP3D1, AP3M1, APAF1, AQP10, AQP2, ARL3, ARNT, ARSD,
ASPH, ATN1, ATP10A, ATP2B3, ATP6V0B, ATXN1L, B3GALT6, B3GNT6, BCAT1, BCDIN3D, BDNF, BEAN1, BICD2, BIN3, BRD4, BTBD2, BTBD3, BTBD9, BTN2A1, BTNL3, C10orf55, C11orf96, C19orf25, C1orf226, C2,
C20orf203, C2orf68, C5orf63, CA7, CABLES1, CACNA1C, CACNA2D4, CACNG7, CAMTA2, CAND1, CAPN6, CASK, CASKIN1, CBLN1, CBLN2, CBX5, CCDC102A, CCDC125, CCDC97, CCNL2, CD151, CD22, CD8A, CD93, CDC27,
CDCP1, CDK9, CDKN2A, CDON, CDS2, CELF1, CEMIP, CEP104, CEP55, CERS1, CERT1, CHMP6, CLCN5, CLEC17A, CLIC5, CLIC6, CMKLR1, CMTM4, CNTN1, COBL, COL12A1, CORO6, CPLX1, CRHBP, CRKL,
CRTAM, CSNK1G1, CUX1, CYB5B, CYB5R2, CYP1A1, CYP20A1, CYP8B1, DAB2IP, DAZAP1, DCDC2, DCHS1, DFFA, DGKA, DHFR, DHH, DIRAS1, DLG1, DLGAP4, DMRTA2, DNAL1, DUSP9, DVL1, ECE2, EHMT1,
EIF4G3, EIF5A2, ELAVL3, ELAVL4, ELOF1, EPB41, EPHB2, EVI5, EYA1, F7, FABP2, FAM124A, FAM13A, FAM163A, FAM53B, FCHSD2, FECH, FGFRL1, FNBP1, FOXD3, FOXE1, G0S2, GAK, GALNT6, GALR1,
GARIN5B, GATAD1, GATAD2A, GCSAML, GET4, GFRA1, GIMAP1, GINS4, GLCE, GLIS1, GOLGA3, GPI, GPRASP3, GREB1, GRM6, GSC, GTPBP3, HAUS3, HCN4, HDAC4, HDLBP, HES7, HGSNAT, HIPK2, HK2,
HLCS, HOXA3, HOXB13, HOXD4, HP1BP3, HUS1, IBA57, ICAM4, IER3, IFNAR1, IGF1R, IGF2, IGFBP3, IKBKB, IL16, IL17RA, IL3RA, ILF3, IQCE, ITGAX, JAM3, JARID2, JOSD2, KANK3, KATNAL1,
KCMF1, KCNK5, KDELR2, KDM4B, KDSR, KIAA1671, KIF13B, KIF3A, KLHL21, KLLN, KPNA1, LCORL, LDLRAD1, LDLRAD4, LGALS8, LHX1, LIMK1, LIN54, LIPE, LMF1, LRATD1, LRPAP1, LRRC14, LRRTM2, LTA,
LYNX1, MAF, MAFK, MAP4K4, MAP6, MBOAT2, MBP, MBTPS1, MED29, MEF2A, MET, MEX3B, MFN2, MICOS10, MID1IP1, MMD2, MOCS1, MPL, MRAP2, MRM1, MS4A7, MSH3, MXRA7, NANOS1, NDST1,
NFATC2IP, NHLH1, NKX2-5, NKX3-2, NMT1, NPLOC4, NR3C1, NR4A1, NSD1, NUDT16L1, NUFIP2, NXPH4, ORAI2, OTP, OTX1, P2RY8, PACSIN2, PARP12, PAX4, PCBP3, PCMTD2, PDK2, PDX1, PDZD4, PEA15,
PEAK1, PECAM1, PELI2, PER3, PERP, PEX26, PGD, PGPEP1, PHAX, PHF21A, PHF6, PIK3R5, PILRA, PITPNB, PKNOX2, PLA2G2F, PLEKHG4B, PLEKHM1, PLEKHM2, PLEKHM3, PLPPR2, PLXNA1, PMP22, POGZ, POU6F1,
PPARA, PPFIA1, PPM1K, PPP2R3B, PRDM8, PRIMA1, PRKACB, PRKCE, PRKN, PRKX, PRPF38B, PRR11, PSKH1, PSMB2, PSMD5, PTDSS1, PTGIS, PTPRO, PXDC1, PYGB, RAB6B, RAP2B, RARA, RBM19, RBM33,
RBM38, RBSN, RCVRN, RET, RFNG, RGS9BP, RHD, RHOBTB3, RHOF, RIN3, RNF144A, RNF7, RPE65, RPS15, RPTOR, RRP7A, RYBP, SAMD13, SAMD4A, SCCPDH, SCLY, SCRT1, SDK2, SEMA3G, SETD2,
SH2D5, SH3PXD2A, SHANK2, SHANK3, SHB, SHC3, SHE, SHISA7, SHISAL1, SIM2, SIPA1L3, SLC12A3, SLC12A5, SLC16A2, SLC22A6, SLC25A4, SLC5A12, SLC9A8, SLCO3A1, SMAD4, SMU1, SNN, SNPH, SNX1, SNX21,
SOX12, SPG7, SPOPL, SPTBN4, SS18L1, SSH1, SSR1, SSX5, ST3GAL2, ST6GALNAC6, STARD7, STAT6, STK24, STKLD1, STRA6, STYX, SYNGR1, TAC3, TACSTD2, TAP1, TASP1, TBC1D24, TBC1D2B, TBC1D9B, TBR1,
TCAF1, TEAD1, TEF, TERF2IP, TESC, TLCD2, TLDC2, TMBIM6, TMEM35A, TMEM52B, TMEM80, TMOD1, TNPO1, TNPO3, TNRC6B, TOR4A, TOX2, TRAF3, TSPYL5, TTC38, TTC4, TVP23A, U2AF2, UBE2G2, UBE2QL1,
UBE3B, UBE4B, UMPS, UNC13D, UNC45A, URB1, VEGFD, VPS4B, WASF3, WDR20, WDR37, WDR38, WIPI2, WWP2, XPNPEP3, YPEL2, ZBED4, ZBTB43, ZFAND3, ZFHX2, ZFHX4, ZFP41, ZFX, ZIC4, ZKSCAN5,
ZNF208, ZNF420, ZNF521, ZNF555, ZNF626, ZNF629, ZNF667, ZNF704, ZNF714, ZNF805, ZNF850, ZRANB1, ZSCAN1

Set: hsa-miR-933
